RP11-342K6.1
Homo sapiens, miEAA, NPInter precursor

microRNAs (4):
hsa-mir-107 hsa-mir-30c-1 hsa-mir-320a hsa-mir-421
